Organism: Xenopus laevis
Source: Alliance of Genome Resources disease annotations
Further genes annotated only to more specific terms: 1324
Evidence codes: IEA electronic annotation

Associated genes (4):
- fut2.L (fucosyltransferase 2 (H blood group) L homeolog): implicated via orthology, IEA based on FUT2 (Hsa)
- fut2.S (fucosyltransferase 2 (H blood group) S homeolog): implicated via orthology, IEA based on FUT2 (Hsa)
- il1b.L (interleukin 1 beta L homeolog): implicated via orthology, IEA based on IL1B (Hsa)
- il1b.S (interleukin 1 beta S homeolog): implicated via orthology, IEA based on IL1B (Hsa)

Disease: lower respiratory tract disease
A respiratory system disease which involves the lower respiratory tract.
Identifier: DOID:0050161
Parent terms: is a respiratory system disease
Child terms with annotated genes: bronchial disease (858); pleural disease (51); lung disease (1321)
